# GO0005925 focal adhesion

Organism: Homo sapiens
Source: miEAA, miRWalk GO mature

microRNAs (146):
- hsa-miR-16-5p
- hsa-miR-99a-5p
- hsa-miR-222-3p
- hsa-miR-10b-5p
- hsa-miR-542-3p
- hsa-miR-3615
- hsa-miR-155-5p
- hsa-miR-16-1-3p
- hsa-miR-505-3p
- hsa-miR-32-5p
- hsa-miR-330-5p
- hsa-miR-93-3p
- hsa-miR-1226-3p
- hsa-let-7c-5p
- hsa-miR-137-3p
- hsa-miR-559
- hsa-miR-377-3p
- hsa-miR-346
- hsa-miR-196a-5p
- hsa-miR-18a-3p
- hsa-miR-15b-5p
- hsa-miR-34a-5p
- hsa-miR-1914-5p
- hsa-miR-200a-3p
- hsa-miR-183-5p
- hsa-miR-324-3p
- hsa-miR-34b-5p
- hsa-miR-610
- hsa-miR-340-5p
- hsa-miR-92a-3p
- hsa-miR-30b-5p
- hsa-miR-590-3p
- hsa-miR-124-3p
- hsa-miR-497-5p
- hsa-miR-19b-3p
- hsa-miR-1180-3p
- hsa-miR-130b-5p
- hsa-let-7d-5p
- hsa-miR-30a-5p
- hsa-miR-328-3p
- hsa-miR-23b-3p
- hsa-miR-128-3p
- hsa-miR-125b-5p
- hsa-miR-365a-3p
- hsa-miR-320a-3p
- hsa-miR-342-3p
- hsa-miR-21-5p
- hsa-miR-151a-3p
- hsa-miR-760
- hsa-miR-96-5p
- hsa-miR-199a-5p
- hsa-miR-142-3p
- hsa-miR-192-5p
- hsa-miR-101-3p
- hsa-miR-27a-3p
- hsa-miR-24-3p
- hsa-miR-455-3p
- hsa-miR-199a-3p
- hsa-miR-145-5p
- hsa-miR-361-5p
- hsa-miR-133a-3p
- hsa-let-7i-5p
- hsa-miR-34c-5p
- hsa-miR-197-3p
- hsa-miR-484
- hsa-miR-26b-5p
- hsa-miR-15a-5p
- hsa-miR-661
- hsa-miR-423-5p
- hsa-miR-877-5p
- hsa-miR-25-5p
- hsa-miR-138-5p
- hsa-miR-1229-3p
- hsa-miR-29a-3p
- hsa-miR-33a-5p
- hsa-miR-18a-5p
- hsa-miR-324-5p
- hsa-miR-28-3p
- hsa-miR-378a-3p
- hsa-miR-339-5p
- hsa-miR-10a-5p
- hsa-miR-483-5p
- hsa-miR-215-5p
- hsa-miR-194-5p
- hsa-miR-125a-5p
- hsa-miR-505-5p
- hsa-miR-320b
- hsa-miR-193b-3p
- hsa-miR-331-3p
- hsa-miR-28-5p
- hsa-miR-196b-5p
- hsa-miR-301a-3p
- hsa-miR-200c-3p
- hsa-miR-424-5p
- hsa-miR-744-5p
- hsa-miR-17-5p
- hsa-mir-31
- hsa-miR-193a-3p
- hsa-miR-335-5p
- hsa-miR-940
- hsa-miR-100-5p
- hsa-miR-877-3p
- hsa-miR-212-3p
- hsa-miR-30d-5p
- hsa-miR-181a-5p
- hsa-miR-148b-3p
- hsa-miR-26a-5p
- hsa-miR-98-5p
- hsa-miR-766-3p
- hsa-miR-99b-3p
- hsa-miR-146a-5p
- hsa-miR-17-3p
- hsa-miR-31-5p
- hsa-miR-423-3p
- hsa-miR-7-5p
- hsa-miR-1-3p
- hsa-miR-185-5p
- hsa-miR-23a-3p
- hsa-miR-218-5p
- hsa-miR-191-5p
- hsa-miR-132-3p
- hsa-miR-221-3p
- hsa-miR-92b-3p
- hsa-miR-375-3p
- hsa-miR-25-3p
- hsa-miR-126-3p
- hsa-miR-9-3p
- hsa-miR-421
- hsa-miR-204-5p
- hsa-miR-103a-3p
- hsa-miR-615-3p
- hsa-miR-374b-5p
- hsa-miR-20a-5p
- hsa-miR-9-5p
- hsa-let-7b-5p
- hsa-let-7e-5p
- hsa-miR-122-5p
- hsa-miR-30c-5p
- hsa-miR-130b-3p
- hsa-miR-149-5p
- hsa-miR-186-5p
- hsa-miR-106b-5p
- hsa-miR-625-5p
- hsa-miR-93-5p
- hsa-miR-769-3p
- hsa-miR-769-5p
